Organism: Rattus norvegicus
Source: Alliance of Genome Resources disease annotations
Evidence codes: IEA electronic annotation

Associated genes (1):
- Rbm28 (RNA binding motif protein 28): implicated via orthology, IEA based on RBM28 (Hsa), rbm-28 (Cel)

Disease: alopecia, neurologic defects, and endocrinopathy syndrome
A syndrome characterized by alopecia, neurologic defects, and endocrinopathy that has material basis in homozygous or compound heterozygous mutation in the RBM28 gene on chromosome 7q32.1.
Identifier: DOID:0112244
Synonyms: alopecia-progressive neurological defect-endocrinopathy syndrome; ANES; ANE syndrome; RBM28-related condition
Parent terms: is a autosomal recessive disease; is a intellectual disability; is a syndrome; is a endocrine system disease; is a alopecia
